# hereditary nonpolyposis colorectal cancer type 2

Organism: Drosophila melanogaster
Source: Alliance of Genome Resources disease annotations
Evidence codes: IEA electronic annotation

A Lynch syndrome that has material basis in heterozygous mutation in the MLH1 gene on chromosome 3p22.2.

Associated genes (1):
- Mlh1 (Mlh1): implicated via orthology, IEA based on MLH1 (Hsa), MLH1 (Sce)

Further genes annotated to more specific terms (1):
spel1

Identifier: DOID:0070274
Synonyms: COCA2; familial nonpolyposis colon cancer type 2; FCC2; HNPCC2
Parent terms: is a Lynch syndrome
Child terms with annotated genes: Muir-Torre syndrome (2)
